Set: BL6090 (PHC3)
Species: Homo sapiens
Database: Harmonizome dataset NURSA Protein Complexes
Set type: protein complex
Association: protein-protein complex associations by identification of protein in complex recovered using IP-MS
Measurement: protein complex by immuno-precipitation followed by mass spectrometry

Genes (211):
ZBTB48 KNL1 RPS8 ACTC1 TCOF1 ELOA VIM DKC1 RPL6 RACGAP1 SMARCC2 NUCLEOLIN TXN ACTB TUBB4B RPL13 RING1 DDX52 COP1 RPS3 RPL4 GAPDH HSPA5 PCBP1 RCOR1
HRNR DNTTIP1 MVP U2AF2 RBBP4 SHKBP1 HNRNPAB DDX5 EFTUD2 CSTA H2BC10 SPTAN1 RPL11 RUVBL1 RUVBL2 UPF2 WDR88 FLNB TUBA4A HNRNPD PTPN12 HSPA6 RCN1 C4B GAR1
H1-3 HLTF STK40 RPS6 NOP56 MAD1L1 RIF1 KCTD3 EXOSC10 YWHAG TRIB1 CLIP2 IQGAP1 TBL1XR1 RPL31 MDC1 P4HA1 TOP2A IARS1 RPL19 MB SF3B1 WTAP ENO1 HSP90B1
EEF1A1 PNN YWHAE ACTL6A MKI67 TUBAL3 POLR1C HSP90AA1 RPL18 HNRNPU CTBP2 RPS2 DDX17 XRCC6 RFC3 ZNF518A RARS1 RPLP1 GATAD2B XPO1 CBX4 SNRNP200 GTF2I JUND RPL35
EPPK1 EPRS1 RBM39 HAT1 EEF1G PHC2 SRP14 HNRNPA1 TUBB PARP1 HCFC1 SPTBN1 RPL7 HSP90AB1 ELOB HNRNPH2 GTF3C4 TP53BP1 FOSL2 HNRNPUL1 RPLP0 TOP1MT MON2 DIAPH3 HNRNPK
TOP1 H2AC8 DDX39A LMNA ELOC SNRPA1 MTREX PSMC6 PLOD3 HSPA1B EIF4A2 RPL8 DSP NHP2 RFC2 DIDO1 RPL15 PCGF2 KIF2A HIRA RPS14 RNF2 TOP2B YWHAQ PHC3
RPL30 RPL18P4 CACNB3 RPL3 RPLP2 GTF3C1 ANXA2 RPL21 RPL12 JUNB CSNK2B CALU CCT8 DDB1 PCBP2 SMARCD2 PHACTR4 MATR3 HSPA1L TUBA3E GNL1 EEF1D NPM1 RPA1 TUBA1B
RPS4Y1 PPWD1 HNRNPC SMC3 HSPA8 TSC2 PRPF19 DEK AIMP2 AHNAK KIF23 SMC1A HNRNPF CSNK2A1 PRDX2 API5 RPL10A DARS1 DHX9 TPR PCMT1 CPSF6 SNU13 ALYREF CDC5L
NUMA1 RBM25 RPS27A HNRNPM RPL23A RPL7A ANXA1 HSPB1 PRDX1 CBX8 BMI1
